# beta-N-acetylhexosaminidase activity

Organism: Escherichia coli K-12
Source: Gene Ontology annotations
Aspect: molecular function
Evidence codes: IDA direct assay; IEA electronic annotation

Catalysis of the hydrolysis of terminal non-reducing N-acetyl-D-hexosamine residues in N-acetyl-beta-D-hexosaminides.

Genes annotated directly (1):
- nagZ (beta-N-acetylglucosaminidase): enables, IDA PMID:1377; IEA

Identifier: GO:0004563
Parent terms: is a hexosaminidase activity
Child terms with annotated genes: beta-N-acetylglucosaminidase activity (1)
